# negative regulation of dendritic cell differentiation

Organism: Macaca mulatta
Source: Gene Ontology annotations
Aspect: biological process
Evidence codes: IBA biological aspect of ancestor; IEA electronic annotation; ISS sequence or structural similarity

Any process that stops, prevents or reduces the frequency, rate or extent of dendritic cell differentiation.

Genes annotated directly (3):
- CLEC12A (C-type lectin domain family 12 member A): involved in, IEA
- LILRB1 (leukocyte immunoglobulin like receptor B1): involved in, ISS
- TMEM176B (transmembrane protein 176B): involved in, IBA

Identifier: GO:2001199
Parent terms: is a negative regulation of leukocyte differentiation; is a regulation of dendritic cell differentiation
Regulates: negatively regulates dendritic cell differentiation
